hsa-miR-508-5p
Homo sapiens, Harmonizome dataset TargetScan Predicted Conserved microRNA Targets

Link: http://www.targetscan.org/cgi-bin/targetscan/vert_70/targetscan.cgi?mirg=hsa-miR-508-5p
Set type: microRNA
Association: target gene-microRNA associations predicted using conserved miRNA seed sequences
Measurement: association by computational motif search

Genes (209):
CPEB3, TLNRD1, AKAP12, HAPSTR1, CLMN, FRS2, DAZAP2, SLMAP, ELMOD1, MAGT1, SLC25A30, WARS2, CHST12, LINC02898, MICOS10, PPIP5K2, WBP11, FOXO1, LRP4, POLN, AMOT, ORC5, PCSK1, OSR1, HYCC1,
GCLM, GLS, PAG1, ZBTB33, SUDS3, AMMECR1, MYCT1, TIGD6, CYTH3, RNF157, SYNJ1, DTX3L, PAPOLA, RBFOX2, SYNGAP1, PDS5A, GRM5, SSPN, SACM1L, SLC25A42, PLXNC1, TMEM170B, TBC1D14, DOK6, FAM168A,
NFE2L1, CUL5, S100PBP, SYT6, TXNL4B, VTCN1, PPP2R3A, KITLG, CYRIA, CASD1, NLK, NECTIN2, KLF13, BCAM, TMCC2, BEND4, ZNF189, PEX19, CPD, DKK1, SEC22C, CGGBP1, BSN, SRP19, CCDC198,
GJB1, ISM1, CACNA1C, DIXDC1, GPR3, ZNF362, RCC2, KIAA1191, TENT5C, MIER1, TBL1X, USHBP1, FBXO11, NSD1, ZMAT2, PFN2, KLHL15, USP9X, TNKS2, OTP, CELF1, SARM1, AGPAT3, ZFAND3, TFDP2,
ERC1, DCAF12, DLX6, C6orf62, STRN4, YTHDF3, NSG2, GRIN2B, DNAJA2, PIK3CD, MYRF, PLAGL2, IGF2BP3, CNNM1, ATRN, ADIG, MBNL3, RHO, SH2D2A, YTHDF1, RDH12, IGF1, PAX7, CECR2, BTBD9,
SYNCRIP, JARID2, KIT, SDS, DLG2, SORL1, ZBTB44, TCF12, SNX1, DACH1, MFSD11, MSN, AEBP2, KIF21B, PPP1R16B, EGR3, ARK2N, HEYL, OSBPL3, STK24, TNRC6A, PROSER2, DDI2, TMEM260, ASH1L,
JMJD7, FIGN, ZNF827, TMEM178B, RAB14, KSR1, KPNA4, FGF2, PRRG4, EPHA3, ACVR1B, MEF2D, LMLN, LRRC32, ORMDL3, UBASH3B, ELK1, FKBP5, CD47, KIF1C, FOXN3, HAPLN1, GPAT4, APBB2, SASH3,
N4BP3, SHC2, KMT2D, LDLRAD4, FOXO4, STX7, SHISA6, KCND1, SLC2A1, JOSD1, BAGE3, BAGE2, JDP2, FZD4, KDM7A, PSMF1, KCNN3, C16orf54, SLC11A2, ATXN1, SERINC5, ZNF652, BCL7A, SEMA4F, C22orf46P,
LPGAT1, DDHD1, NOL4L, ARRB1, GIGYF2, PGM3, TRABD2B, PDK3, RBM8A
